Organism: Caenorhabditis elegans
Source: WormBase anatomy annotations

Genes expressed here (16):
- ahr-1 (Aryl hydrocarbon receptor protein 1): WBPaper00013450
- alr-1 (Homeobox ARX homolog alr-1): WBPaper00026656
- daf-6 (SSD domain-containing protein): WBPaper00025237
- hlh-29 (BHLH domain-containing protein): WBPaper00029063
- inx-5 (Innexin-5): WBPaper00034741
- lin-44 (Abnormal cell lineage protein 44): WBPaper00038522
- lite-1 (High-energy light unresponsive protein 1): WBPaper00046411
- mab-31 (Male abnormal protein mab-31): WBPaper00036735
- pnc-1 (nicotinamidase): WBPaper00045161
- ser-3 (G-protein coupled receptors family 1 profile domain-containing protein): WBPaper00028562
- trak-1 (HAP1 N-terminal domain-containing protein): WBPaper00031987
- unc-53 (Adapter protein unc-53;Calponin-homology (CH) domain-containing protein): WBPaper00005353 | uncertain, WBPaper00005353
- unc-73 (CRAL-TRIO domain-containing protein;DH domain-containing protein;Rho guanine nucleotide exchange factor 26;Triple functional domain protein): WBPaper00003027
- ver-1 (Protein ver-1): uncertain, WBPaper00005430
- wrt-5 (Warthog protein 5): WBPaper00003717
- ztf-16 (Zinc finger protein ztf-16): WBPaper00040681

Structure: PHso1R
Post-embryonic cell of pedigree TR.paa. phasmid sockets.
Identifier: WBbt:0004110
Synonyms: TR.paa
Parent terms: is a post-embryonic cell; is a phasmid socket cell; part of phasmid right sensillum; part of lumbar ganglion right
